Compounds and their targets, Probes & Drugs
Organism: Homo sapiens

PD082789: AURKA (biochemical pActivity 7.03); SYK (biochemical pActivity 5.93)
PD134631: AURKA (biochemical pActivity 7.14); AURKB (biochemical pActivity 5.2)
PD082345: AURKA (biochemical pActivity 7.19)
PD083682: AURKA (biochemical pActivity 7.19)
PD083735: AURKA (biochemical pActivity 7.22); AURKB (biochemical pActivity 8.1)
PD083400: AURKA (biochemical pActivity 7.25); AURKB (biochemical pActivity 4.47)
PD085425: AURKA (biochemical pActivity 7.26)
PD226057: AURKA (biochemical pActivity 7.3); AURKB (biochemical pActivity 6.6)
PD085171: AURKA (biochemical pActivity 7.31)
PD080919: AURKA (biochemical pActivity 7.34); AURKB (biochemical pActivity 9.05)
PD081173: AURKA (biochemical pActivity 7.41)
PD134636: AURKA (biochemical pActivity 7.42); AURKB (biochemical pActivity 5.6)
PD081879: AURKA (biochemical pActivity 7.43)
PD080955: AURKA (biochemical pActivity 7.44); AURKB (biochemical pActivity 4.55)
PD083777: AURKA (biochemical pActivity 7.46); AURKB (biochemical pActivity 4.52)
PD134637: AURKA (biochemical pActivity 7.47); AURKB (biochemical pActivity 6.11)
Phthalazinone pyrazole: AURKA (biochemical pActivity 7.51)
PD083524: AURKA (biochemical pActivity 7.54)
PD134638: AURKA (biochemical pActivity 7.6); AURKB (biochemical pActivity 6.26)
PD081368: AURKA (biochemical pActivity 7.6); SYK (biochemical pActivity 4.64)
PD081512: AURKA (biochemical pActivity 7.62)
PD081773: AURKA (biochemical pActivity 7.64)
PD005310: AURKA (biochemical pActivity 7.66); AURKB (biochemical pActivity 7.85)
PD083464: AURKA (biochemical pActivity 7.75); AURKB (biochemical pActivity 6.66)
PD085109: AURKA (biochemical pActivity 7.77); AURKB (biochemical pActivity 4.9)
PD081701: AURKA (biochemical pActivity 7.82); AURKB (biochemical pActivity 9.0)
CCT 137690: AURKA (biochemical pActivity 7.82); KCNH2 (biochemical pActivity 5.52; cellular pActivity 5.52); FLT3 (biochemical pActivity 8.92)
PD085319: AURKA (biochemical pActivity 7.85); AURKB (biochemical pActivity 4.16)
PD082811: AURKA (biochemical pActivity 7.85); AURKB (biochemical pActivity 8.4; cellular pActivity 6.84); AURKC (biochemical pActivity 9.0)
PD144369: AURKA (biochemical pActivity 7.89); AURKB (biochemical pActivity 6.29)
AKI603: AURKA (biochemical pActivity 7.92)
GRK6-IN-2: AURKA (biochemical pActivity 7.96); GRK6 (biochemical pActivity 6.92)
PD134639: AURKA (biochemical pActivity 8.0); AURKB (biochemical pActivity 6.57)
PD081733: AURKA (biochemical pActivity 8.0); KCNH2 (cellular pActivity 5.64)
PD084242: AURKA (biochemical pActivity 8.05); AURKB (biochemical pActivity 6.52)
PD084629: AURKA (biochemical pActivity 8.05); AURKB (biochemical pActivity 6.6)
PD081099: AURKA (biochemical pActivity 8.15)
PD134640: AURKA (biochemical pActivity 8.22); AURKB (biochemical pActivity 6.9)
PD085054: AURKA (biochemical pActivity 8.29); AURKB (biochemical pActivity 6.82)
PD083157: AURKA (biochemical pActivity 8.4); KCNH2 (cellular pActivity 5.6)
